Relations of Homo sapiens CIT in curated interaction databases, through Pathway Commons (part 1 of 2)

CIT interacts with AAAS (BioGRID) [PMID 31586073]; AAR2 (BioGRID) [PMID 31586073]; AARS1 (BioGRID) [PMID 31586073]; AATF (BioGRID) [PMID 31586073]; ABCD3 (BioGRID) [PMID 31586073]; ABCF1 (BioGRID) [PMID 31586073]; ABCG2 (BioGRID) [PMID 31586073]; ABLIM1 (BioGRID) [PMID 31586073]; ACAA2 (BioGRID) [PMID 31586073]; ACADM (BioGRID) [PMID 31586073]; ACAT1 (BioGRID) [PMID 31586073]; ACE2 (BioGRID) [PMID 31586073]; ACIN1 (BioGRID) [PMID 31586073]; ACOT8 (BioGRID) [PMID 31586073]; ACSBG2 (BioGRID) [PMID 31586073]; ACSL3 (BioGRID) [PMID 31586073]; ACSL4 (BioGRID) [PMID 31586073]; ACTC1 (BioGRID) [PMID 31586073]; ACTL6A (BioGRID) [PMID 31586073]; ACTN1 (BioGRID) [PMID 31586073]; ACTN2 (BioGRID) [PMID 31586073]; ACTN3 (BioGRID) [PMID 31586073]; ACTN4 (BioGRID) [PMID 31586073]; ACTR1B (BioGRID) [PMID 31586073]; ACTR2 (BioGRID) [PMID 31586073].
CIT interacts with ACTR3 (BioGRID) [PMID 31586073]; ADAR (BioGRID) [PMID 31586073]; ADGRV1 (BioGRID) [PMID 31586073]; ADNP (BioGRID) [PMID 31586073]; AFG2A (BioGRID) [PMID 31586073]; AFTPH (BioGRID) [PMID 31586073]; AHCTF1 (BioGRID) [PMID 31586073]; AHNAK (BioGRID) [PMID 31586073]; AHNAK2 (BioGRID) [PMID 31586073]; AIFM1 (BioGRID) [PMID 31586073]; AKAP8L (BioGRID) [PMID 31586073]; AKAP9 (BioGRID) [PMID 31586073]; AKR1A1 (BioGRID) [PMID 31586073]; ALB (BioGRID) [PMID 31586073]; ALDH18A1 (BioGRID) [PMID 31586073]; ALMS1 (BioGRID) [PMID 31586073]; ALYREF (BioGRID) [PMID 31586073]; AMPD3 (BioGRID) [PMID 31586073]; ANAPC7 (BioGRID) [PMID 31586073]; ANG (IntAct) [PMID 28777577]; ANKRD35 (BioGRID) [PMID 31586073]; ANLN (IntAct/BioGRID) [PMID 26496610, 31586073, 33961781]; ANTXR1 (BioGRID) [PMID 31586073]; ANXA1 (BioGRID) [PMID 31586073]; ANXA2 (BioGRID) [PMID 31586073].
CIT interacts with AP2A1 (BioGRID) [PMID 31586073]; AP2A2 (BioGRID) [PMID 31586073]; AP2B1 (BioGRID) [PMID 31586073]; AP2M1 (BioGRID) [PMID 31586073]; APOB (BioGRID) [PMID 31586073]; AQR (BioGRID) [PMID 31586073]; ARF3 (BioGRID) [PMID 31586073]; ARGLU1 (BioGRID) [PMID 31586073]; ARHGAP11B (BioGRID) [PMID 31586073]; ARHGAP32 (BioGRID) [PMID 31586073]; ARHGEF2 (BioGRID) [PMID 31586073]; ARHGEF6 (BioGRID) [PMID 31586073]; ARPC1B (BioGRID) [PMID 31586073]; ARPC3 (BioGRID) [PMID 31586073]; ARPC5 (BioGRID) [PMID 31586073]; ASH1L (BioGRID) [PMID 31586073]; ASPH (BioGRID) [PMID 31586073]; ATAD1 (BioGRID) [PMID 31586073]; ATAD3B (BioGRID) [PMID 31586073]; ATAD3C (BioGRID) [PMID 31586073]; ATF1 (BioGRID) [PMID 31586073]; ATIC (BioGRID) [PMID 31586073]; ATP1A1 (BioGRID) [PMID 31586073]; ATP1B1 (BioGRID) [PMID 31586073]; ATP2A1 (BioGRID) [PMID 31586073].
CIT interacts with ATP2A2 (BioGRID) [PMID 31586073]; ATP5F1A (BioGRID) [PMID 31586073]; ATP5F1B (BioGRID) [PMID 31586073]; ATP5F1C (BioGRID) [PMID 31586073]; ATP5PD (BioGRID) [PMID 31586073]; ATP5PO (BioGRID) [PMID 31586073]; ATXN2L (BioGRID) [PMID 31586073]; AUP1 (BioGRID) [PMID 31586073]; AURKB (BioGRID) [PMID 31586073]; BAG2 (BioGRID) [PMID 31586073]; BANF1 (BioGRID) [PMID 31586073]; BAZ1B (BioGRID) [PMID 31586073]; BCAS2 (BioGRID) [PMID 31586073]; BCL7B (BioGRID) [PMID 31586073]; BCLAF1 (BioGRID) [PMID 31586073]; BEND3 (BioGRID) [PMID 31586073]; BFSP1 (BioGRID) [PMID 33961781]; BICD1 (BioGRID) [PMID 31586073]; BIRC6 (BioGRID) [PMID 31586073]; BMS1 (BioGRID) [PMID 31586073]; BNIP3L (BioGRID) [PMID 31586073]; BOP1 (BioGRID) [PMID 31586073]; BPI (BioGRID) [PMID 31586073]; BPTF (BioGRID) [PMID 31586073]; BRCA1 (BioGRID) [PMID 31586073].
CIT interacts with BRD3 (BioGRID) [PMID 31586073]; BRIX1 (BioGRID) [PMID 31586073]; BTF3 (BioGRID) [PMID 31586073]; BUB3 (BioGRID) [PMID 31586073]; BYSL (BioGRID) [PMID 31586073]; C12orf43 (BioGRID) [PMID 31586073]; C1QBP (BioGRID) [PMID 31586073]; C5orf34 (BioGRID) [PMID 31586073]; C6orf132 (BioGRID) [PMID 31586073]; CACNA1I (BioGRID) [PMID 31586073]; CACTIN (BioGRID) [PMID 31586073]; CAD (BioGRID) [PMID 31586073]; CALM1 (BioGRID) [PMID 31586073]; CALM2 (BioGRID) [PMID 31586073]; CALM3 (BioGRID) [PMID 31586073]; CALR (BioGRID) [PMID 31586073]; CALU (BioGRID) [PMID 31586073]; CANX (BioGRID) [PMID 31586073]; CAPRIN1 (BioGRID) [PMID 31586073]; CAPZA1 (BioGRID) [PMID 31586073]; CAPZA2 (BioGRID) [PMID 31586073]; CAPZB (BioGRID) [PMID 31586073]; CBX1 (BioGRID) [PMID 31586073]; CBX3 (BioGRID) [PMID 31586073]; CBX5 (BioGRID) [PMID 31586073].
CIT interacts with CCAR2 (BioGRID) [PMID 31586073]; CCDC120 (BioGRID) [PMID 31586073]; CCDC180 (BioGRID) [PMID 31586073]; CCDC25 (BioGRID) [PMID 31586073]; CCDC40 (BioGRID) [PMID 31586073]; CCDC42 (BioGRID) [PMID 31586073]; CCDC62 (BioGRID) [PMID 31586073]; CCDC86 (BioGRID) [PMID 31586073]; CCSER1 (BioGRID) [PMID 31586073]; CCT2 (BioGRID) [PMID 31586073]; CCT3 (BioGRID) [PMID 31586073]; CCT4 (BioGRID) [PMID 31586073]; CCT5 (BioGRID) [PMID 31586073]; CCT6A (BioGRID) [PMID 31586073]; CCT8 (BioGRID) [PMID 31586073]; CD109 (BioGRID) [PMID 31586073]; CD164L2 (BioGRID) [PMID 31586073]; CD207 (BioGRID) [PMID 31586073]; CD274 (BioGRID) [PMID 31586073]; CD44 (BioGRID) [PMID 31586073]; CD55 (BioGRID) [PMID 31586073]; CDC25A (BioGRID) [PMID 31586073]; CDC40 (BioGRID) [PMID 31586073]; CDC5L (BioGRID) [PMID 31586073]; CDC73 (BioGRID) [PMID 31586073].
CIT interacts with CDCA8 (BioGRID) [PMID 31586073]; CDK1 (BioGRID) [PMID 31586073]; CDK11A (BioGRID) [PMID 31586073]; CDK2AP1 (BioGRID) [PMID 31586073]; CDK5RAP2 (BioGRID) [PMID 31586073]; CDK9 (BioGRID) [PMID 27684187]; CDKN2A (BioGRID) [PMID 31586073]; CDYL (BioGRID) [PMID 31586073]; CEBPZ (BioGRID) [PMID 31586073]; CELSR2 (BioGRID) [PMID 31586073]; CENPF (BioGRID) [PMID 31586073]; CENPV (BioGRID) [PMID 31586073]; CEP170 (BioGRID) [PMID 31586073]; CEP63 (IntAct) [PMID 35709258]; CFAP20 (BioGRID) [PMID 31586073]; CFAP43 (BioGRID) [PMID 31586073]; CFAP53 (BioGRID) [PMID 31586073]; CFL1 (BioGRID) [PMID 31586073]; CFL2 (BioGRID) [PMID 31586073]; CGAS (BioGRID) [PMID 31586073]; CHAF1A (BioGRID) [PMID 31586073]; CHAF1B (BioGRID) [PMID 31586073]; CHAMP1 (BioGRID) [PMID 31586073]; CHD1 (BioGRID) [PMID 31586073]; CHD2 (BioGRID) [PMID 31586073].
CIT interacts with CHD3 (BioGRID) [PMID 31586073]; CHD4 (BioGRID) [PMID 31586073]; CHD8 (BioGRID) [PMID 31586073]; CHERP (BioGRID) [PMID 31586073]; CHMP4B (BioGRID) [PMID 31586073]; CKAP4 (BioGRID) [PMID 31586073]; CKAP5 (BioGRID) [PMID 31586073]; CLASP1 (BioGRID) [PMID 31586073]; CLASP2 (BioGRID) [PMID 31586073]; CLGN (BioGRID) [PMID 31586073]; CLPB (BioGRID) [PMID 31586073]; CLPTM1L (BioGRID) [PMID 31586073]; CLPX (BioGRID) [PMID 31586073]; CLTA (BioGRID) [PMID 31586073]; CLTC (BioGRID) [PMID 31586073]; CLTCL1 (BioGRID) [PMID 31586073]; CMPK1 (BioGRID) [PMID 31586073]; CMYA5 (BioGRID) [PMID 31586073]; CNN2 (BioGRID) [PMID 31586073]; CNPY3 (BioGRID) [PMID 36966971]; CNTNAP4 (BioGRID) [PMID 31586073]; COIL (BioGRID) [PMID 31586073]; COMMD4 (BioGRID) [PMID 31586073]; COPA (BioGRID) [PMID 31586073]; COPB1 (BioGRID) [PMID 31586073].
CIT interacts with COPB2 (BioGRID) [PMID 31586073]; COPE (BioGRID) [PMID 31586073]; CORO1B (BioGRID) [PMID 31586073]; CORO1C (BioGRID) [PMID 31586073]; CPNE5 (BioGRID) [PMID 31586073]; CPS1 (BioGRID) [PMID 31586073]; CPSF1 (BioGRID) [PMID 31586073]; CPSF2 (BioGRID) [PMID 31586073]; CPSF7 (BioGRID) [PMID 31586073]; CRKL (BioGRID) [PMID 31586073]; CRNKL1 (BioGRID) [PMID 31586073]; CRTAP (BioGRID) [PMID 31586073]; CSE1L (BioGRID) [PMID 31586073]; CSNK1A1L (BioGRID) [PMID 31586073]; CSNK2A1 (BioGRID) [PMID 31586073]; CSNK2A3 (BioGRID) [PMID 31586073]; CSPP1 (BioGRID) [PMID 31586073]; CSTF3 (BioGRID) [PMID 31586073]; CTDP1 (BioGRID) [PMID 31586073]; CTIF (BioGRID) [PMID 31586073]; CTNNA1 (BioGRID) [PMID 31586073]; CTNNB1 (BioGRID) [PMID 31586073]; CTNNBL1 (BioGRID) [PMID 31586073]; CTNND1 (BioGRID) [PMID 31586073]; CTR9 (BioGRID) [PMID 31586073].
CIT interacts with CUL3 (BioGRID) [PMID 31586073, 35563538]; CUL7 (BioGRID) [PMID 24711643]; CUX1 (BioGRID) [PMID 31586073]; CWC15 (BioGRID) [PMID 31586073]; CYC1 (BioGRID) [PMID 31586073]; CYLD (BioGRID) [PMID 27591049]; CYP11B1 (BioGRID) [PMID 31586073]; DAPK2 (BioGRID) [PMID 31586073]; DAPK3 (BioGRID) [PMID 31586073]; DARS1 (BioGRID) [PMID 31586073]; DAZAP1 (BioGRID) [PMID 31586073]; DBF4B (BioGRID) [PMID 31586073]; DBN1 (BioGRID) [PMID 31586073]; DCAF13 (BioGRID) [PMID 31586073]; DCD (BioGRID) [PMID 31586073]; DCTN1 (BioGRID) [PMID 31586073]; DDB1 (BioGRID) [PMID 31586073]; DDOST (BioGRID) [PMID 31586073]; DDX1 (BioGRID) [PMID 31586073]; DDX10 (BioGRID) [PMID 31586073]; DDX17 (BioGRID) [PMID 31586073]; DDX18 (BioGRID) [PMID 31586073]; DDX20 (BioGRID) [PMID 31586073]; DDX21 (BioGRID) [PMID 31586073]; DDX23 (BioGRID) [PMID 31586073].
CIT interacts with DDX28 (BioGRID) [PMID 31586073]; DDX31 (BioGRID) [PMID 31586073]; DDX39B (BioGRID) [PMID 31586073]; DDX3Y (BioGRID) [PMID 31586073]; DDX4 (BioGRID) [PMID 31586073]; DDX41 (BioGRID) [PMID 31586073]; DDX42 (BioGRID) [PMID 31586073]; DDX46 (BioGRID) [PMID 31586073]; DDX47 (BioGRID) [PMID 31586073]; DDX49 (BioGRID) [PMID 31586073]; DDX5 (BioGRID) [PMID 31586073]; DDX50 (BioGRID) [PMID 31586073]; DDX51 (BioGRID) [PMID 31586073]; DDX56 (BioGRID) [PMID 31586073]; DDX60 (BioGRID) [PMID 31586073]; DDX60L (BioGRID) [PMID 31586073]; DEK (BioGRID) [PMID 31586073]; DELE1 (BioGRID) [PMID 31586073]; DES (BioGRID) [PMID 31586073]; DHX15 (BioGRID) [PMID 31586073]; DHX16 (BioGRID) [PMID 31586073]; DHX30 (BioGRID) [PMID 31586073]; DHX36 (BioGRID) [PMID 31586073]; DHX38 (BioGRID) [PMID 31586073]; DHX57 (BioGRID) [PMID 31586073].
CIT interacts with DHX8 (BioGRID) [PMID 31586073]; DHX9 (BioGRID) [PMID 31586073]; DIDO1 (BioGRID) [PMID 31586073]; DIMT1 (BioGRID) [PMID 31586073]; DISC1 (IntAct/BioGRID/HPRD) [PMID 12506198, 29961565]; DKC1 (BioGRID) [PMID 31586073]; DLG4 (HPRD) [PMID 9870942]; DLK1 (BioGRID) [PMID 31586073]; DNAH12 (BioGRID) [PMID 31586073]; DNAI4 (BioGRID) [PMID 31586073]; DNAJA1 (BioGRID) [PMID 31586073]; DNAJA3 (BioGRID) [PMID 31586073]; DNAJC10 (BioGRID) [PMID 31586073]; DNAJC9 (BioGRID) [PMID 31586073]; DNTTIP2 (BioGRID) [PMID 31586073]; DPM1 (BioGRID) [PMID 31586073]; DPY30 (BioGRID) [PMID 31586073]; DR1 (BioGRID) [PMID 31586073]; DRG1 (BioGRID) [PMID 31586073]; DSC3 (BioGRID) [PMID 31586073]; DSCAM (IntAct) [PMID 35914814]; DSG2 (BioGRID) [PMID 31586073]; DSP (BioGRID) [PMID 31586073]; DUOX2 (BioGRID) [PMID 31586073]; DUSP19 (BioGRID) [PMID 31586073].
CIT interacts with DYNC1H1 (BioGRID) [PMID 31586073]; DYNC2H1 (BioGRID) [PMID 31586073]; DYNLL1 (BioGRID) [PMID 31586073]; DYRK1A (BioGRID) [PMID 30979931]; DYRK3 (BioGRID) [PMID 31586073]; E2F6 (BioGRID) [PMID 31586073]; EBNA1BP2 (BioGRID) [PMID 31586073]; ECI2 (BioGRID) [PMID 31586073]; ECPAS (BioGRID) [PMID 31586073]; ECT2 (BioGRID) [PMID 31586073]; EDC4 (BioGRID) [PMID 31586073]; EED (BioGRID) [PMID 31586073]; EEF1B2 (BioGRID) [PMID 31586073]; EEF1D (BioGRID) [PMID 31586073]; EEF1E1 (BioGRID) [PMID 31586073]; EEF1G (BioGRID) [PMID 31586073]; EEF2 (BioGRID) [PMID 31586073]; EFEMP1 (BioGRID) [PMID 31586073]; EFTUD2 (BioGRID) [PMID 31586073]; EIF2AK2 (BioGRID) [PMID 31586073]; EIF2S1 (BioGRID) [PMID 31586073]; EIF2S2 (BioGRID) [PMID 31586073]; EIF3A (BioGRID) [PMID 31586073]; EIF3B (BioGRID) [PMID 31586073]; EIF3CL (BioGRID) [PMID 31586073].
CIT interacts with EIF3E (BioGRID) [PMID 31586073]; EIF3F (BioGRID) [PMID 31586073]; EIF3L (BioGRID) [PMID 31586073]; EIF3M (BioGRID) [PMID 31586073]; EIF4A1 (BioGRID) [PMID 31586073]; EIF4A2 (BioGRID) [PMID 31586073]; EIF4A3 (BioGRID) [PMID 31586073]; EIF4G1 (BioGRID) [PMID 31586073]; EIF4G2 (BioGRID) [PMID 31586073]; EIF5AL1 (BioGRID) [PMID 31586073]; EIF5B (BioGRID) [PMID 31586073]; EIF6 (BioGRID) [PMID 31586073]; ELAVL1 (BioGRID) [PMID 19322201, 31586073]; ELF1 (BioGRID) [PMID 31586073]; ELFN1 (BioGRID) [PMID 31586073]; ELOC (BioGRID) [PMID 31586073]; ELP3 (BioGRID) [PMID 31586073]; EMG1 (BioGRID) [PMID 31586073]; EMILIN2 (BioGRID) [PMID 31586073]; EP400 (BioGRID) [PMID 31586073]; EPPK1 (BioGRID) [PMID 31586073]; ERC1 (BioGRID) [PMID 31586073]; ERH (BioGRID) [PMID 31586073]; ERLIN1 (BioGRID) [PMID 31586073]; ERP44 (BioGRID) [PMID 31586073].
CIT interacts with ESF1 (BioGRID) [PMID 31586073]; ESR1 (IntAct/BioGRID) [PMID 31527615]; ESR2 (BioGRID) [PMID 29509190]; ESRP1 (BioGRID) [PMID 31586073]; ESYT3 (BioGRID) [PMID 31586073]; ETFA (BioGRID) [PMID 31586073]; EXOSC10 (BioGRID) [PMID 31586073]; EXOSC2 (BioGRID) [PMID 31586073]; EXOSC3 (BioGRID) [PMID 31586073]; EXOSC4 (BioGRID) [PMID 31586073]; EXOSC9 (BioGRID) [PMID 31586073]; EZH2 (BioGRID) [PMID 24457600]; EZR (BioGRID) [PMID 31586073]; FAF2 (BioGRID) [PMID 31586073]; FAM110C (BioGRID) [PMID 31586073]; FAM120A (BioGRID) [PMID 31586073]; FAM200A (BioGRID) [PMID 31586073]; FAM228B (BioGRID) [PMID 31586073]; FANCI (BioGRID) [PMID 31586073]; FASN (BioGRID) [PMID 31586073]; FBL (BioGRID) [PMID 31586073]; FBLL1 (BioGRID) [PMID 31586073]; FBLN7 (BioGRID) [PMID 31586073]; FBXO21 (BioGRID) [PMID 31586073]; FBXO22 (BioGRID) [PMID 31586073].
CIT interacts with FBXO3 (BioGRID) [PMID 31586073]; FERMT2 (BioGRID) [PMID 31586073]; FGF2 (BioGRID) [PMID 31586073]; FIP1L1 (BioGRID) [PMID 31586073]; FLNA (BioGRID) [PMID 31586073]; FLNB (BioGRID) [PMID 31586073]; FLNC (BioGRID) [PMID 31586073]; FLOT1 (BioGRID) [PMID 31586073]; FLOT2 (BioGRID) [PMID 31586073]; FN3KRP (BioGRID) [PMID 31586073]; FRMD5 (BioGRID) [PMID 33961781]; FSCN1 (BioGRID) [PMID 31586073]; FTSJ3 (BioGRID) [PMID 31586073]; FUS (BioGRID) [PMID 31586073]; FXR1 (BioGRID) [PMID 31586073]; FXR2 (BioGRID) [PMID 31586073]; G3BP1 (BioGRID) [PMID 26777405, 31586073]; G3BP2 (BioGRID) [PMID 31586073]; GAD1 (BioGRID) [PMID 31586073]; GANAB (BioGRID) [PMID 31586073]; GAPDH (BioGRID) [PMID 31586073]; GAPDHS (BioGRID) [PMID 31586073]; GAR1 (BioGRID) [PMID 31586073]; GART (BioGRID) [PMID 31586073]; GATAD2B (BioGRID) [PMID 31586073].
CIT interacts with GCGR (BioGRID) [PMID 31586073]; GCN1 (BioGRID) [PMID 31586073]; GFAP (BioGRID) [PMID 31586073]; GFPT1 (BioGRID) [PMID 31586073]; GHDC (BioGRID) [PMID 31586073]; GLUD1 (BioGRID) [PMID 31586073]; GLYR1 (BioGRID) [PMID 31586073]; GMPR2 (BioGRID) [PMID 31586073]; GNAS (BioGRID) [PMID 31586073]; GNB4 (BioGRID) [PMID 31586073]; GNL2 (BioGRID) [PMID 31586073]; GNL3 (BioGRID) [PMID 31586073]; GOLGA4 (BioGRID) [PMID 31586073]; GPATCH4 (BioGRID) [PMID 31586073]; GPNMB (BioGRID) [PMID 31586073]; GPRASP1 (BioGRID) [PMID 31586073]; GPRC5A (BioGRID) [PMID 31586073]; GRAMD1C (BioGRID) [PMID 31586073]; GRIN1 (HPRD) [PMID 10862698]; GRIN2D (HPRD) [PMID 10862698]; GRM2 (BioGRID) [PMID 31586073]; GRSF1 (BioGRID) [PMID 31586073]; GRWD1 (BioGRID) [PMID 31586073]; GSN (BioGRID) [PMID 31586073]; GTF2I (BioGRID) [PMID 31586073].
CIT interacts with GTF3C2 (BioGRID) [PMID 31586073]; GTF3C4 (BioGRID) [PMID 31586073]; GTPBP4 (BioGRID) [PMID 31586073]; H1-10 (BioGRID) [PMID 31586073]; H1-2 (BioGRID) [PMID 31586073]; H1-3 (BioGRID) [PMID 31586073]; H1-4 (BioGRID) [PMID 31586073]; H1-5 (BioGRID) [PMID 31586073]; H1-6 (BioGRID) [PMID 31586073]; H2AC1 (BioGRID) [PMID 31586073]; H2AC11 (BioGRID) [PMID 31586073]; H2AC13 (BioGRID) [PMID 31586073]; H2AC15 (BioGRID) [PMID 31586073]; H2AC16 (BioGRID) [PMID 31586073]; H2AC17 (BioGRID) [PMID 31586073]; H2AC20 (BioGRID) [PMID 31586073]; H2AC21 (BioGRID) [PMID 31586073]; H2AC25 (BioGRID) [PMID 31586073]; H2AC4 (BioGRID) [PMID 31586073]; H2AC6 (BioGRID) [PMID 31586073]; H2AC7 (BioGRID) [PMID 31586073]; H2AC8 (BioGRID) [PMID 31586073]; H2AJ (BioGRID) [PMID 31586073]; H2AX (BioGRID) [PMID 31586073]; H2AZ1 (BioGRID) [PMID 31586073].
CIT interacts with H2BC1 (BioGRID) [PMID 31586073]; H2BC11 (BioGRID) [PMID 31586073]; H2BC12 (BioGRID) [PMID 31586073]; H2BC12L (BioGRID) [PMID 31586073]; H2BC13 (BioGRID) [PMID 31586073]; H2BC20P (BioGRID) [PMID 31586073]; H2BC26 (BioGRID) [PMID 31586073]; H3-5 (BioGRID) [PMID 31586073]; H3C13 (BioGRID) [PMID 31586073]; H3C14 (BioGRID) [PMID 31586073]; H3C15 (BioGRID) [PMID 31586073]; H4C1 (BioGRID) [PMID 31586073]; H4C11 (BioGRID) [PMID 31586073]; H4C12 (BioGRID) [PMID 31586073]; H4C13 (BioGRID) [PMID 31586073]; H4C14 (BioGRID) [PMID 31586073]; H4C15 (BioGRID) [PMID 31586073]; H4C16 (BioGRID) [PMID 31586073]; H4C2 (BioGRID) [PMID 31586073]; H4C3 (BioGRID) [PMID 31586073]; H4C4 (BioGRID) [PMID 31586073]; H4C5 (BioGRID) [PMID 31586073]; H4C6 (BioGRID) [PMID 31586073]; H4C7 (BioGRID) [PMID 31586073]; H4C8 (BioGRID) [PMID 31586073].
CIT interacts with H4C9 (BioGRID) [PMID 31586073]; HADHA (BioGRID) [PMID 31586073]; HADHB (BioGRID) [PMID 31586073]; HAGH (BioGRID) [PMID 31586073]; HARS1 (BioGRID) [PMID 31586073]; HASPIN (BioGRID) [PMID 31586073]; HAUS6 (BioGRID) [PMID 31586073]; HCFC1 (BioGRID) [PMID 31586073]; HDAC1 (BioGRID) [PMID 31586073]; HDAC2 (BioGRID) [PMID 31586073]; HDGFL2 (BioGRID) [PMID 31586073]; HDLBP (BioGRID) [PMID 31586073]; HEATR1 (BioGRID) [PMID 31586073]; HEATR5A (BioGRID) [PMID 31586073]; HECW2 (BioGRID) [PMID 24163370]; HERC1 (BioGRID) [PMID 31586073]; HES4 (BioGRID) [PMID 31586073]; HGS (BioGRID) [PMID 21748597]; HIP1 (BioGRID) [PMID 31586073]; HIPK1 (BioGRID) [PMID 31586073]; HLA-C (BioGRID) [PMID 31586073]; HLTF (BioGRID) [PMID 31586073]; HMGA1 (BioGRID) [PMID 31586073]; HMGN1 (BioGRID) [PMID 31586073]; HMGN2 (BioGRID) [PMID 31586073].
CIT interacts with HMGN3 (BioGRID) [PMID 31586073]; HNRNPA0 (BioGRID) [PMID 31586073]; HNRNPA1 (BioGRID) [PMID 31586073]; HNRNPA1L2 (BioGRID) [PMID 31586073]; HNRNPA2B1 (BioGRID) [PMID 31586073]; HNRNPA3 (BioGRID) [PMID 31586073]; HNRNPAB (BioGRID) [PMID 31586073]; HNRNPC (BioGRID) [PMID 31586073]; HNRNPCL2 (BioGRID) [PMID 31586073]; HNRNPCL3 (BioGRID) [PMID 31586073]; HNRNPCL4 (BioGRID) [PMID 31586073]; HNRNPD (BioGRID) [PMID 31586073]; HNRNPDL (BioGRID) [PMID 31586073]; HNRNPF (BioGRID) [PMID 31586073]; HNRNPH2 (BioGRID) [PMID 31586073]; HNRNPH3 (BioGRID) [PMID 31586073]; HNRNPK (BioGRID) [PMID 31586073]; HNRNPL (BioGRID) [PMID 31586073]; HNRNPLL (BioGRID) [PMID 31586073]; HNRNPM (BioGRID) [PMID 31586073]; HNRNPR (BioGRID) [PMID 31586073]; HNRNPU (BioGRID) [PMID 31586073]; HNRNPUL1 (BioGRID) [PMID 31586073]; HNRNPUL2 (BioGRID) [PMID 31586073]; HOMER1 (BioGRID) [PMID 31586073].
CIT interacts with HOOK1 (BioGRID) [PMID 31586073]; HOXA3 (BioGRID) [PMID 31586073]; HP1BP3 (BioGRID) [PMID 31586073]; HSBP1 (BioGRID) [PMID 31586073]; HSP90AA1 (BioGRID) [PMID 31586073]; HSP90AB1 (BioGRID) [PMID 31586073]; HSP90AB2P (BioGRID) [PMID 31586073]; HSP90AB3P (BioGRID) [PMID 31586073]; HSP90B1 (BioGRID) [PMID 31586073]; HSP90B2P (BioGRID) [PMID 31586073]; HSPA1L (BioGRID) [PMID 31586073]; HSPA2 (BioGRID) [PMID 31586073]; HSPA5 (BioGRID) [PMID 31586073]; HSPA6 (BioGRID) [PMID 31586073]; HSPA7 (BioGRID) [PMID 31586073]; HSPA8 (BioGRID) [PMID 31586073]; HSPB1 (BioGRID) [PMID 31586073]; HSPD1 (BioGRID) [PMID 31586073]; HTR1B (BioGRID) [PMID 31586073]; HTRA3 (BioGRID) [PMID 31586073]; IARS1 (BioGRID) [PMID 31586073]; IDUA (BioGRID) [PMID 31586073]; IFI16 (BioGRID) [PMID 31586073]; IFNL1 (BioGRID) [PMID 31586073]; IGF2BP1 (BioGRID) [PMID 31586073].
CIT interacts with IGF2BP2 (BioGRID) [PMID 31586073]; IGF2BP3 (BioGRID) [PMID 31586073]; IK (BioGRID) [PMID 31586073]; IL18 (BioGRID) [PMID 31586073]; ILF2 (BioGRID) [PMID 31586073]; ILF3 (BioGRID) [PMID 31586073]; ILK (BioGRID) [PMID 31586073]; IMMT (BioGRID) [PMID 31586073]; IMP3 (BioGRID) [PMID 31586073]; IMPDH2 (BioGRID) [PMID 31586073]; INA (BioGRID) [PMID 31586073]; INCENP (BioGRID) [PMID 31586073]; INF2 (BioGRID) [PMID 31586073]; INTS1 (BioGRID) [PMID 31586073]; INTS4 (BioGRID) [PMID 31586073]; INTS5 (BioGRID) [PMID 31586073]; INTS9 (BioGRID) [PMID 31586073]; IPO5 (BioGRID) [PMID 31586073]; IPO7 (BioGRID) [PMID 31586073]; IQGAP1 (BioGRID) [PMID 31586073]; IRF5 (IntAct/BioGRID) [PMID 35140242]; ITGA4 (BioGRID) [PMID 31586073]; ITIH4 (BioGRID) [PMID 31586073]; ITPR3 (BioGRID) [PMID 31586073]; IWS1 (BioGRID) [PMID 31586073].
CIT interacts with JUP (BioGRID) [PMID 31586073]; KAT7 (BioGRID) [PMID 31586073]; KCTD10 (BioGRID) [PMID 31586073]; KCTD13 (BioGRID) [PMID 31586073]; KDM1A (BioGRID) [PMID 31586073]; KDM2A (BioGRID) [PMID 31586073]; KHDRBS1 (BioGRID) [PMID 31586073]; KHDRBS3 (BioGRID) [PMID 31586073]; KHSRP (BioGRID) [PMID 31586073]; KIAA1671 (BioGRID) [PMID 31586073]; KIF11 (BioGRID) [PMID 31586073]; KIF14 (BioGRID) [PMID 31586073]; KIF20A (BioGRID) [PMID 31586073]; KIF23 (BioGRID) [PMID 31586073]; KIF27 (BioGRID) [PMID 31586073]; KIF2A (BioGRID) [PMID 31586073]; KIF2C (BioGRID) [PMID 31586073]; KIFBP (BioGRID) [PMID 31586073]; KMT2A (BioGRID) [PMID 31586073]; KPNA2 (BioGRID) [PMID 31586073]; KPNA3 (BioGRID) [PMID 31586073]; KPNB1 (BioGRID) [PMID 31586073]; KRI1 (BioGRID) [PMID 31586073]; KTN1 (BioGRID) [PMID 31586073]; LACTB (BioGRID) [PMID 31586073].
CIT interacts with LANCL1 (BioGRID) [PMID 31586073]; LARP1 (BioGRID) [PMID 31586073]; LARP4B (BioGRID) [PMID 31586073]; LAS1L (BioGRID) [PMID 31586073]; LATS2 (BioGRID) [PMID 30865227]; LGALS1 (BioGRID) [PMID 31586073]; LGALS3BP (BioGRID) [PMID 31586073]; LIG3 (BioGRID) [PMID 31586073]; LIMA1 (BioGRID) [PMID 31586073]; LIMD2 (BioGRID) [PMID 31586073]; LMAN1 (BioGRID) [PMID 31586073]; LMNA (BioGRID) [PMID 31586073]; LMNB1 (BioGRID) [PMID 31586073]; LMNB2 (BioGRID) [PMID 31586073]; LMO7 (BioGRID) [PMID 31586073]; LNX1 (BioGRID) [PMID 29121065]; LONP1 (BioGRID) [PMID 31586073]; LRPPRC (BioGRID) [PMID 31586073]; LRRC31 (BioGRID) [PMID 33005030]; LRRC59 (BioGRID) [PMID 31586073]; LRRK2 (BioGRID) [PMID 31586073]; LRWD1 (BioGRID) [PMID 31586073]; LSM2 (BioGRID) [PMID 31586073]; LSM4 (BioGRID) [PMID 31586073]; LSM7 (BioGRID) [PMID 31586073].
CIT interacts with LSM8 (BioGRID) [PMID 31586073]; LUC7L (BioGRID) [PMID 31586073]; LUC7L3 (BioGRID) [PMID 31586073]; LUZP1 (BioGRID) [PMID 31586073]; LYAR (BioGRID) [PMID 31586073]; LYPD4 (BioGRID) [PMID 31586073]; MACF1 (BioGRID) [PMID 31586073]; MACROH2A1 (BioGRID) [PMID 31586073]; MACROH2A2 (BioGRID) [PMID 31586073]; MAGED2 (BioGRID) [PMID 31586073]; MAGI1 (IntAct/BioGRID) [PMID 28514442, 33961781]; MAGI3 (BioGRID) [PMID 33961781]; MAIP1 (BioGRID) [PMID 31586073]; MAK16 (BioGRID) [PMID 31586073]; MAP3K4 (BioGRID) [PMID 31586073]; MAP3K5 (BioGRID) [PMID 31586073]; MAP7 (BioGRID) [PMID 31586073]; MAPKAPK2 (BioGRID) [PMID 31586073]; MARS1 (BioGRID) [PMID 31586073]; MAT2A (BioGRID) [PMID 31586073]; MATR3 (BioGRID) [PMID 31586073]; MAU2 (BioGRID) [PMID 31586073]; MCL1 (BioGRID) [PMID 31586073]; MCM3 (BioGRID) [PMID 31586073]; MCM4 (BioGRID) [PMID 31586073].
CIT interacts with MCM5 (BioGRID) [PMID 31586073]; MCM7 (BioGRID) [PMID 31586073]; MCU (BioGRID) [PMID 31586073]; MDC1 (BioGRID) [PMID 31586073]; MDH2 (BioGRID) [PMID 31586073]; MED1 (BioGRID) [PMID 31586073]; MEPCE (BioGRID) [PMID 31586073]; MFAP1 (BioGRID) [PMID 31586073]; MICOS13 (BioGRID) [PMID 31586073]; MISP (BioGRID) [PMID 31586073]; MKI67 (BioGRID) [PMID 31586073]; MMP15 (BioGRID) [PMID 31586073]; MOGS (BioGRID) [PMID 31586073]; MORF4L2 (BioGRID) [PMID 31586073]; MOS (BioGRID) [PMID 31586073]; MPDU1 (BioGRID) [PMID 31586073]; MPHOSPH10 (BioGRID) [PMID 31586073]; MPHOSPH6 (BioGRID) [PMID 31586073]; MPHOSPH8 (BioGRID) [PMID 31586073]; MPRIP (BioGRID) [PMID 31586073]; MRM1 (BioGRID) [PMID 31586073]; MROH2B (BioGRID) [PMID 31586073]; MRPL28 (BioGRID) [PMID 31586073]; MRPL47 (BioGRID) [PMID 31586073]; MRPL53 (BioGRID) [PMID 31586073].
CIT interacts with MRPS27 (BioGRID) [PMID 31586073]; MRPS34 (BioGRID) [PMID 31586073]; MSH6 (BioGRID) [PMID 31586073]; MSRB2 (BioGRID) [PMID 31586073]; MSRB3 (BioGRID) [PMID 31586073]; MTA2 (BioGRID) [PMID 31586073]; MTA3 (BioGRID) [PMID 31586073]; MTCH2 (BioGRID) [PMID 31586073]; MTDH (BioGRID) [PMID 31586073]; MTMR4 (BioGRID) [PMID 31586073]; MTNR1A (IntAct/BioGRID) [PMID 26514267]; MTREX (BioGRID) [PMID 31586073]; MTX2 (BioGRID) [PMID 31586073]; MYBBP1A (BioGRID) [PMID 31586073]; MYH10 (BioGRID) [PMID 31586073]; MYH11 (BioGRID) [PMID 31586073]; MYH14 (BioGRID) [PMID 31586073]; MYH9 (BioGRID) [PMID 31586073]; MYL12A (IntAct) [PMID 21457715]; MYL12B (BioGRID) [PMID 31586073]; MYL6 (BioGRID) [PMID 31586073]; MYL6B (BioGRID) [PMID 31586073]; MYL9 (BioGRID) [PMID 31586073]; MYO18A (BioGRID) [PMID 31586073]; MYO1B (BioGRID) [PMID 31586073].
CIT interacts with MYO1C (BioGRID) [PMID 31586073]; MYO1E (BioGRID) [PMID 31586073]; MYO1H (BioGRID) [PMID 31586073]; MYO6 (BioGRID) [PMID 31586073]; MYO9B (BioGRID) [PMID 31586073]; MYOM2 (BioGRID) [PMID 31586073]; NAA40 (BioGRID) [PMID 31586073]; NACA (BioGRID) [PMID 31586073]; NACA4P (BioGRID) [PMID 31586073]; NANOS3 (BioGRID) [PMID 31586073]; NAP1L1 (BioGRID) [PMID 31586073]; NARS1 (BioGRID) [PMID 31586073]; NAT10 (BioGRID) [PMID 31586073]; NAXE (BioGRID) [PMID 31586073]; NBAS (BioGRID) [PMID 31586073]; NCBP1 (BioGRID) [PMID 31586073]; NCKIPSD (BioGRID) [PMID 31586073]; NCL (BioGRID) [PMID 31586073]; NCOA5 (BioGRID) [PMID 31586073]; NDC1 (BioGRID) [PMID 31586073]; NDUFS3 (BioGRID) [PMID 31586073]; NEFL (BioGRID) [PMID 31586073]; NEFM (BioGRID) [PMID 31586073]; NES (BioGRID) [PMID 31586073]; NEXN (BioGRID) [PMID 31586073].